Polyendocrine-Polyneuropathy Syndrome
Homo sapiens, Rat Genome Database disease ontology annotations

Identifier: DOID:9004244
Synonyms: PEPNS
Parent terms: is a polyneuropathy; is a syndrome; is a endocrine system disease
Evidence codes: IAGP association of genotype and phenotype

Genes annotated directly (1):
- DMXL2 (Dmx like 2): IAGP from OMIM; IAGP from ClinVar PMID:25248098; IAGP from ClinVar PMID:25741868
